RNA modification
Saccharomyces cerevisiae S288C, Gene Ontology annotations

The covalent alteration of one or more nucleotides within an RNA molecule to produce an RNA molecule with a sequence that differs from that coded genetically.

Identifier: GO:0009451
Parent terms: is a RNA metabolic process; is a macromolecule modification
Child terms with annotated genes: rRNA modification (97); RNA methylation (86); pseudouridine synthesis (43); tRNA modification (83); base conversion or substitution editing (3); mRNA modification (9); snRNA modification (8); mitochondrial RNA modification (6); RNA acetylation (5)
Aspect: biological process
Evidence codes: IEA electronic annotation

Genes annotated directly: involved in, IEA (11):
PUS1, PUS2, PUS5, DEG1, CBF5, PUS7, TRM2, PUS4, RIB2, PUS9, PUS6

Further genes annotated to more specific terms (177):
ABD1, ABP140, AIR2, ATS1, BMT5, BMT6, BUD23, BUD32, CBR1, CFD1, CGI121, CIA1, DIM1, DUS1, DUS3, DUS4, ELP2, ELP3, ELP4, ELP6, EMG1, FMT1, GAR1, GCD10, GCD14,
GON7, HRR25, IKI1, IKI3, IME4, ISU1, ISU2, KAE1, KAR4, KRE33, KTI11, KTI12, MOD5, MRM1, MRM2, MSS1, MTO1, NAF1, NBP35, NCL1, NCS2, NCS6, NFS1, NHP2, NOP1,
NOP10, NOP2, NOP56, NOP58, PAP2, PCC1, PPM2, PRP16, QRI7, RCM1, RIT1, RRP8, RTT10, SAP185, SAP190, SIT4, SLM3, SMB1, SMD1, SMD2, SMD3, SME1, SMM1, SMX2, SMX3,
SNI445, SNR10, SNR11, SNR13, SNR161, SNR189, SNR191, SNR24, SNR3, SNR31, SNR32, SNR33, SNR34, SNR35, SNR36, SNR37, SNR39B, SNR4, SNR40, SNR41, SNR42, SNR43, SNR44, SNR45, SNR46,
SNR47, SNR48, SNR49, SNR5, SNR50, SNR51, SNR52, SNR53, SNR54, SNR55, SNR56, SNR57, SNR58, SNR59, SNR60, SNR61, SNR62, SNR63, SNR64, SNR65, SNR66, SNR67, SNR68, SNR69, SNR70,
SNR71, SNR72, SNR73, SNR74, SNR75, SNR76, SNR77, SNR78, SNR79, SNR8, SNR80, SNR81, SNR82, SNR83, SNR84, SNR85, SNR86, SNR87, SNR9, SNU13, SPB1, SUA5, SWM2, TAD1, TAD2,
TAD3, TAN1, TCD1, TCD2, TGS1, THG1, TRM1, TRM10, TRM11, TRM112, TRM12, TRM13, TRM3, TRM44, TRM5, TRM7, TRM732, TRM8, TRM82, TRM9, TSR3, TUM1, TYW1, TYW3, UBA4,
URM1, YMR265C
